DisGeNET
Organism: Homo sapiens
Source: Enrichr
Each entry lists genes associated with a disease.

MAG, PRNP, ALS2, ERLIN2, NPC1, PDE8B (Dysarthria, Spastic)
POMC, ABCB6, SASH1, ADAR (Dyschromatosis universalis hereditaria)
SETBP1, FAM131B, MVP, SYP, DCX, BRAF, ABCG2, CD34 (Dysembryoplastic neuroepithelial tumor)
FGB, FGG, F13A1, PLG, FGA (Dysfibrinogenemia, Congenital)
APCS, IL4, MAGT1, SH2D1A, IGKC, NBN, CD40LG, IKBKG (Dysgammaglobulinemia)
FBN3, INSR, ALDH2, ADM, PCSK9, CD36, INS, KCNJ1 (Dysglycemia)
AR, MIRLET7B, EPCAM, MIR122, MIR15B, AFP (Dysplastic nodule)
NIF3L1, CSF2, GCH1, SPR, LAMC2 (Dystonia, Dopa-Responsive, due to Sepiapterin Reductase Deficiency)
ALDH5A1, GLRA1, GNAL, TBP, TOR1A, KMT2B, PRKRA, THAP1 (Dystonias, Sporadic)
HMBS, HOGA1, WFS1, CISD2, AGXT (Dysuria)
DPP6, DSP, KCNJ8, ABCC9, KCNA3, PHF12, CACNA1C (EARLY REPOLARIZATION ASSOCIATED WITH VENTRICULAR FIBRILLATION)
GABRB3, MAPK10, SCN1A, CHD2, DNM1 (EEG with focal sharp slow waves)
COL1A2, ADAMTS3, ADAMTS14, ADAMTS4, ADAMTS2 (EHLERS-DANLOS SYNDROME, DERMATOSPARAXIS TYPE)
TGFB1, PRG2, B3GALT6, B4GALT7, DCN (EHLERS-DANLOS SYNDROME, PROGEROID FORM)
SLC12A6, ALS2, HSPB8, FBXO38, PLA2G6, DCAF8, HSPB1 (EMG: chronic denervation signs)
COL17A1, LAMA3, LAMB3, ITGB4, LAMC2 (EPIDERMOLYSIS BULLOSA, JUNCTIONAL, LOCALISATA VARIANT (disorder))
CHRNA4, GJB3, KCNQ2, KCNA3, KCNQ3, KCNQ4 (EPILEPSY, BENIGN NEONATAL, 2)
GABRB3, GABRA1, JRK, SLC2A1, CACNA1H, GABRG2 (EPILEPSY, CHILDHOOD ABSENCE, 1)
LGI1, SMUG1, ADGRV1, RELN, CRISPLD2, LGI4, LLGL1, DEPDC5 (EPILEPSY, LATERAL TEMPORAL LOBE, AUTOSOMAL DOMINANT)
WWOX, CDKL5, PIGP, ARX, TBC1D24, HCN1, PCDH19, SCN2A (EPILEPTIC ENCEPHALOPATHY, EARLY INFANTILE, 1)
EXT2, DPAGT1, GYPA, MPI, PMM2, RFT1, ALG13 (EPILEPTIC ENCEPHALOPATHY, EARLY INFANTILE, 36)
GABRB3, MEIS1, LMX1B, ADORA2A, AHR, TIMELESS, CLOCK (Early Awakening)
POMC, STXBP1, SCN9A, RAPGEF2, PMP22, SCN1A, TNRC6A, SAMD12 (Early Childhood Epilepsy, Myoclonic)
CTSB, MMP1, CTSL, CRH, HLA-DRB1 (Early Inflammatory Arthritis)
CDKL5, ERBB4, ARX, SIK1B, PIGA, SLC25A22, SIK1 (Early myoclonic encephalopathy)
ADAMTS17, ADAMTSL2, ADAMTSL4, LTBP2, FBN1 (Ectopia lentis isolated)
HOXA11, CRISP3, MUC1, TRO, CNR1, LIF, VEGFA (Ectopic Pregnancy)
NANOS2, IL1B, ATXN3, HSPB3, HSPB2, NOS2, HSPB1 (Effects of heat)
COL1A2, COL1A1, COL3A1, TNXB, COL5A1, SLC39A13, ADGRG1 (Ehlers-Danlos Syndrome, Type IV)
COL1A2, COL1A1, LUM, COL3A1, COL5A2, COL5A1 (Ehlers-Danlos syndrome type 1)
WASHC5, ACTA1, SELENON, LAMA2, FHL1, CCDC22, EMD, FKTN (Eichsfeld type congenital muscular dystrophy)
TGFB1, BMPR2, TGFBR1, TGFBR2, TGFBR3 (Eisenmenger Complex)
EDN1, GGTLC1, IGHG3, HGF, LOC102724197, TNFRSF1B (Elephantiasis)
CTNNB1, ATM, MET, FAH, MAD2L2 (Elevated alpha-fetoprotein)
BCKDHB, BCKDHA, DBT, DLD, PPM1K (Elevated plasma branched chain amino acids)
PFKM, PRKCSH, CPT2, PRF1, SEC63, LIPT1 (Elevated total bilirubin)
HACE1, LMO1, MYCN, LIN28B, TOP2A, SDHB, ALK, PHOX2B (Elevated urinary catecholamines)
GLB1, HMMR, SLC4A1, SPP1, S100A9, TLR4 (Elliptocytosis 4)
SPTA1, EPB41, KCNE5, SLC4A1, AMMECR1, TRNT1, ACSL4, GATA1 (Elliptocytosis found)
EVC, DYNC2LI1, MSX1, STK32B, WDR35, GLI1, KPNA4, EVC2 (Ellis-Van Creveld Syndrome)
